positive regulation of axon regeneration
Homo sapiens, Gene Ontology annotations

Any process that activates, maintains or increases the rate of axon regeneration.

Identifier: GO:0048680
Synonyms: up regulation of axon regeneration; up-regulation of axon regeneration; upregulation of axon regeneration
Parent terms: is a positive regulation of response to external stimulus; is a regulation of axon regeneration; is a positive regulation of neuron projection regeneration; is a positive regulation of response to wounding
Regulates: positively regulates axon regeneration
Child terms with annotated genes: positive regulation of sprouting of injured axon (1)
Aspect: biological process
Evidence codes: IBA biological aspect of ancestor; IEA electronic annotation; ISS sequence or structural similarity

Genes annotated directly (7):
- GRN (granulin precursor): involved in, ISS; IEA
- CNTF (ciliary neurotrophic factor): involved in, IBA
- MIR431 (microRNA 431): involved in, ISS (occurs in sensory neuron of dorsal root ganglion)
- MIR221 (microRNA 221): involved in, ISS
- SCARF1 (scavenger receptor class F member 1): involved in, ISS; IEA
- MIR222 (microRNA 222): involved in, ISS
- PTN (pleiotrophin): involved in, ISS

Further genes annotated to more specific terms (1):
- PUM2 (pumilio RNA binding family member 2)
